Organism: Homo sapiens
Source: ChEA3, ARCHS4 co-expression library
Content: the 300 genes whose expression follows the factor's most closely across public RNA-seq samples

Co-expressed genes (300):
MLLT11, ZNF713, FNBP1L, STMN1, SOX11, CXADR, NREP, ZNF891, U2AF2, ZNF292, GANAB, CCDC90B, CAPNS1, LRRC59, SZRD1, HDGF, MGAT4B, NELFB, GSTA4, NUCB1, ZNF254, UPF1, ZNF737, TUBA1A, ZNF431,
SRP9, SDF4, APH1A, P4HB, MARCHF6, ZNF43, RAB1B, MOGS, WSB1, NFE2L1, CHMP4B, WDR1, GNG2, CENPB, ZNF253, INPPL1, TRAF7, HINFP, AKT1, EIF4G1, NACC1, ZNF675, PRKCSH, ZNF670, PCDHB2,
BAG6, ATXN7L3, LAMP1, RO60, HDLBP, ISY1-RAB43, CTDNEP1, ZBTB8B, TCF23, ORC4, FLII, MYO1C, ZNF626, HDAC2, SANBR, ZNF738, FGF13, ZNF382, RCN2, FZD3, KLHL7, PTPA, RAB35, IRAK1, HNRNPL,
DVL1, MINK1, ZNF677, TTC3, GNB2, SLC4A2, YKT6, GNB1, PKM, SSBP2, GRINA, MRPL42, SEC61A1, WNK3, PGAP1, ZNF566, BAZ2B, NOP9, ARHGDIA, PRPF19, ERF, NIBAN2, ACTN4, ZNF598, ZNF793,
CLUH, RAD23B, FAM120A, CA5A, FAM221A, RAB5C, ARF3, PCDHA4, TMEM259, TRIM36, PRRC2A, ZDHHC15, TCEAL7, ZNF91, UBE2Z, TRIM28, CDC42BPB, LASP1, PPP6R1, HNRNPUL1, MYH9, EIF3B, NOMO2, CRTAP, RPS6KA4,
TMED9, MBD5, ZNF260, SLC39A7, ZNF273, ZNF506, ASPA, TMEM169, DNAJC5, SPATA6L, ZNF138, INTS1, INF2, VARS1, PRKACA, SCAF1, LRRC49, SMG5, HNRNPUL2-BSCL2, BLTP2, ZNF774, FSIP2, PLXNB2, SCRN3, SH3BP5L,
ZDHHC5, MORF4L1, PTBP2, TMSB15A, SCRIB, CHPF2, PLEKHM2, HSDL1, UBE2M, ATP1A1, TLN1, AP4S1, SOX4, TPD52L2, GIPC1, CERS2, ZNF850, ESRRA, GCN1, INA, SND1, ZNF483, RHOC, KLF16, PCNX3,
ZNF100, TFE3, LHFPL5, CARM1, ANXA11, NOVA1, SMARCD2, ZNF8, PPP1R14B, ACTN1, PES1, ZNF529, ZNF99, PGAP6, LINC02210, PPP1R9B, ADAM15, PNPLA6, BSG, FBXL20, KIF6, ZNF674, MAZ, PKD1L2, ATAT1,
MAP2K2, CATSPERG, TAOK2, SART1, HCAR1, USP33, ARFGAP1, CLPTM1L, CORO1B, ZNF195, CALR, ZNF141, PLCB3, EEF2, EIF5A, OR7D2, EIF4E, CAPN1, KIR3DX1, DAZAP1, LRRC40, CSNK1G2, BTF3L4, ZFP14, MCF2L2,
CANT1, ZNF568, IZUMO2, ZNF814, MLEC, RPAIN, KIF1C, RUFY2, MAP2, DCC, NPFFR1, KIAA2013, PAAF1, PIEZO1, CNOT12, BEX4, PACSIN2, FBRS, USP5, RRBP1, CD81, LZTS2, TMEM214, SEPTIN9, UBE2Q1,
ZNF716, EIF4H, MAPKAPK2, TRIM73, YWHAQ, OGFR, ZNF37BP, UBE2V2, AKT1S1, TNRC6B, SBF1, AMN1, ZNF442, FAM168B, CLPTM1, DLX6, ZNF519, ATAD3A, ASB3, SENP3, ANKRD52, ACBD7, RUFY3, PSMD3, TLE5,
FOXL2NB, SNRNP70, ACADVL, FAM227A, PCDHA9, ZBTB7B, AP3D1, SUPT6H, LMNB2, SCYL1, HNRNPUL2, OR4A14P, PPIP5K2, UBE2Q2P2, FLNA, TUBB2B, ZNF829, NDST1, HTN1, DDX5, REPIN1, ODF2L, ZNF426, ABL1, KDM5C

Transcription factor: ZNF708 (zinc finger protein 708)
